MP_INCREASED_PULMONARY_ALVEOLUS_WALL_THICKNESS
Mus musculus, MSigDB 2026.2.Mm, Mammalian Phenotype Ontology

increase in the width of the tissue that encloses the alveolar space of the lung

Exact source: MP:0014473

Members (9):
Crb3, Dkc1, Glce, Nabp2, Pecam1, Psen2, Rnf213, Spta1, Tmem241
